Organism: Arabidopsis thaliana
Source: Gene Ontology annotations
Aspect: cellular component
Evidence codes: IBA biological aspect of ancestor

Genes annotated directly (3):
- SAE1A (SUMO-activating enzyme 1A): part of, IBA
- SAE1B: part of, IBA
- SAE2 (SUMO-activating enzyme 2): part of, IBA

GO term: SUMO activating enzyme complex
A conserved heterodimeric complex with SUMO activating enzyme activity.
Identifier: GO:0031510
Synonyms: SAE; SUMO E1 activator enzyme complex
Parent terms: is a nuclear protein-containing complex; is a catalytic complex
